# PAX5 (paired box 5) (part 6 of 7)

Organism: Homo sapiens
Source: GTRD 20.06
Method: at least one ChIP-seq meta-cluster of the factor in the promoter, -1000 to +100 bp from the transcription start site

Bound genes, continued:
SLC25A24, SLC25A25, SLC25A26, SLC25A27, SLC25A28, SLC25A29, SLC25A3, SLC25A30, SLC25A32, SLC25A33, SLC25A35, SLC25A36, SLC25A37, SLC25A38, SLC25A39, SLC25A4, SLC25A40, SLC25A42, SLC25A43, SLC25A45, SLC25A46, SLC25A5, SLC25A5-AS1, SLC25A51, SLC25A52,
SLC25A53, SLC25A6, SLC26A11, SLC26A2, SLC26A5, SLC26A6, SLC27A1, SLC27A2, SLC27A3, SLC27A4, SLC27A5, SLC28A2-AS1, SLC29A1, SLC29A2, SLC29A3, SLC2A1, SLC2A1-DT, SLC2A11, SLC2A13, SLC2A4, SLC2A4RG, SLC2A5, SLC2A6, SLC2A8, SLC2A9,
SLC2A9-AS1, SLC30A1, SLC30A3, SLC30A4, SLC30A5, SLC30A6, SLC30A6-DT, SLC30A7, SLC30A9, SLC31A1, SLC31A2, SLC33A1, SLC33A2, SLC35A2, SLC35A3, SLC35A4, SLC35A5, SLC35B1, SLC35B2, SLC35B3, SLC35B4, SLC35C1, SLC35D1, SLC35D2, SLC35D4,
SLC35E1, SLC35E2B, SLC35E3, SLC35E4, SLC35F1, SLC35F2, SLC35F5, SLC35F6, SLC35G1, SLC35G6, SLC35H1, SLC36A1, SLC36A4, SLC37A1, SLC37A2, SLC37A3, SLC37A4, SLC38A1, SLC38A10, SLC38A12, SLC38A2, SLC38A2-AS1, SLC38A4-AS1, SLC38A6, SLC38A7,
SLC38A9, SLC39A1, SLC39A10, SLC39A11, SLC39A13, SLC39A13-AS1, SLC39A14, SLC39A3, SLC39A5, SLC39A6, SLC39A7, SLC39A8, SLC39A9, SLC3A2, SLC41A1, SLC41A2, SLC41A3-AS1, SLC43A2, SLC43A3, SLC44A1, SLC44A3, SLC44A3-AS1, SLC45A2, SLC45A4, SLC46A1,
SLC46A3, SLC47A1, SLC48A1, SLC49A3, SLC49A4, SLC4A1AP, SLC4A2, SLC4A4, SLC4A5, SLC4A7, SLC4A8, SLC4A8-AS1, SLC50A1, SLC52A2, SLC5A2, SLC5A3, SLC5A6, SLC60A1, SLC60A2, SLC60A2-DT, SLC61A1, SLC66A1, SLC66A2, SLC66A3, SLC67A1,
SLC67A2, SLC68A1, SLC6A15, SLC6A17, SLC6A3, SLC6A4, SLC6A6, SLC6A7, SLC6A9, SLC71A1, SLC71A2, SLC71A3P, SLC75A1, SLC7A1, SLC7A11, SLC7A14, SLC7A5, SLC7A5P1, SLC7A6, SLC7A6OS, SLC7A7, SLC7A8, SLC8B1, SLC9A1, SLC9A2,
SLC9A3-OT1, SLC9A5, SLC9A6, SLC9A7, SLC9A7P1, SLC9A8, SLC9B1, SLC9B2, SLC9C2, SLC9D1, SLCO2B1, SLCO3A1, SLCO4A1, SLCO4C1, SLCO5A1, SLCO5A1-AS1, SLEAR, SLF1, SLF2, SLFN11, SLFN12L, SLFN13, SLFN5, SLFNL1-AS1, SLIRP,
SLIRP-OT1, SLIT1, SLIT2, SLIT3, SLITRK1, SLK, SLMAP, SLTM, SLU7, SLX4, SLX4IP, SLX9, SMAD1, SMAD1-AS1, SMAD2, SMAD3, SMAD3-AS1, SMAD4, SMAD5, SMAD6, SMAD7, SMAGP, SMAP1, SMAP2, SMARCA2,
SMARCA4, SMARCAD1, SMARCAD1-DT, SMARCAL1, SMARCB1, SMARCC1, SMARCC2, SMARCD1, SMARCD2, SMARCD3, SMARCE1, SMASR, SMC1A, SMC2, SMC3, SMC4, SMC5, SMC6, SMCHD1, SMCO4, SMCR8, SMG1, SMG1P1, SMG1P3, SMG1P5,
SMG5, SMG6, SMG7, SMG7-AS1, SMG8, SMG9, SMIM1, SMIM10L1, SMIM10L2A, SMIM12, SMIM13, SMIM14, SMIM14-DT, SMIM15, SMIM19, SMIM2-AS1, SMIM20, SMIM24, SMIM26, SMIM29, SMIM30, SMIM45, SMIM7, SMKR1, SMNDC1,
SMO, SMOC2, SMOX, SMPD1, SMPD2, SMPD3, SMPD4, SMPD4BP, SMPDL3A, SMS, SMTN, SMU1, SMUG1, SMURF1, SMURF2, SMYD3, SMYD4, SMYD5, SNAI1, SNAI2, SNAI3, SNAI3-AS1, SNAP23, SNAP25-AS1, SNAP29,
SNAP47, SNAPC1, SNAPC2, SNAPC3, SNAPC4, SNAPC5, SNAPIN, SNCAIP, SNCB, SND1, SNED1, SNF8, SNHG1, SNHG10, SNHG11, SNHG12, SNHG15, SNHG16, SNHG17, SNHG19, SNHG20, SNHG21, SNHG25, SNHG28, SNHG29,
SNHG3, SNHG31, SNHG32, SNHG33, SNHG4, SNHG5, SNHG7, SNHG8, SNIP1, SNN, SNORA10, SNORA13, SNORA14B, SNORA16A, SNORA21, SNORA24, SNORA26, SNORA48, SNORA50C, SNORA51, SNORA52, SNORA57, SNORA60, SNORA64, SNORA65,
SNORA67, SNORA68, SNORA70B, SNORA71D, SNORA71E, SNORA74D, SNORA78, SNORA7A, SNORA80D, SNORA84, SNORC, SNORD101, SNORD104, SNORD110, SNORD114-18, SNORD114-19, SNORD118, SNORD125, SNORD12C, SNORD13, SNORD13D, SNORD15A, SNORD1A, SNORD1B, SNORD1C,
SNORD2, SNORD25, SNORD26, SNORD27, SNORD32A, SNORD33, SNORD34, SNORD35B, SNORD38A, SNORD3J, SNORD42B, SNORD43, SNORD45C, SNORD46, SNORD48, SNORD49A, SNORD50B, SNORD52, SNORD54, SNORD55, SNORD58A, SNORD58B, SNORD59A, SNORD60, SNORD84,
SNORD88A, SNORD88B, SNORD95, SNRK, SNRNP200, SNRNP25, SNRNP27, SNRNP35, SNRNP70, SNRPA, SNRPA1, SNRPA1-DT, SNRPB, SNRPB2, SNRPC, SNRPD1, SNRPD2, SNRPD3, SNRPE, SNRPF, SNRPF-DT, SNRPG, SNRPN, SNTB1, SNTB2,
SNTG1, SNTG2, SNU13, SNUPN, SNURF, SNW1, SNX1, SNX10, SNX10-AS1, SNX11, SNX12, SNX13, SNX14, SNX15, SNX16, SNX17, SNX18, SNX19, SNX2, SNX20, SNX21, SNX22, SNX24, SNX25, SNX27,
SNX29, SNX2P1, SNX3, SNX30, SNX30-DT, SNX32, SNX33, SNX4, SNX5, SNX6, SNX8, SNX9, SOAT1, SOAT2, SOBP, SOCS1, SOCS2, SOCS2-AS1, SOCS3, SOCS3-DT, SOCS4, SOCS5, SOCS7, SOD1, SOD2,
SON, SORBS1, SORBS2, SORBS2-AS1, SORBS3, SORCS2, SORD, SORL1, SORL1-AS1, SOS1, SOS2, SOWAHA, SOWAHC, SOX1-OT, SOX12, SOX15, SOX2-OT, SOX5, SOX6, SOX7, SOX9-AS1, SP1, SP100, SP110, SP140,
SP140L, SP3, SP4, SP7, SPA17, SPACA3, SPACA5, SPACA6, SPACA9, SPAG1, SPAG16, SPAG4, SPAG5, SPAG6, SPAG7, SPAG8, SPAG9, SPART, SPART-AS1, SPAST, SPATA1, SPATA13, SPATA17, SPATA18, SPATA2,
SPATA20, SPATA2L, SPATA33, SPATA4, SPATA41, SPATA6, SPATA6L, SPATA7, SPATC1, SPATC1L, SPATS2, SPATS2L, SPC24, SPC25, SPCS1, SPCS2, SPCS3, SPCS3-AS1, SPDL1, SPDYA, SPECC1, SPECC1-DT, SPECC1L, SPECC1L-ADORA2A, SPEF2,
SPEN, SPEN-AS1, SPESP1, SPG11, SPG21, SPHK1, SPHK2, SPIB, SPICE1, SPIDR, SPIN1, SPIN2B, SPIN3, SPIN4, SPINDOC, SPINK4, SPINT1, SPINT1-AS1, SPINT2, SPIRE1, SPIRE2, SPMIP4, SPN, SPNS1, SPNS2,
SPOCD1, SPOCK1, SPOCK3, SPON2, SPOP, SPOPL, SPOUT1, SPPL2A, SPPL2B, SPPL3, SPR, SPRED2, SPRED3, SPRING1, SPRR2E, SPRY1, SPRY2, SPRY4, SPRYD3, SPRYD4, SPRYD7, SPSB1, SPSB3, SPTAN1, SPTB,
SPTBN1, SPTBN2, SPTBN4, SPTBN5, SPTLC1, SPTLC2, SPTLC3, SPTSSA, SPTY2D1, SPX, SQLE, SQLE-DT, SQOR, SQSTM1, SRA1, SRBD1, SRC, SRCAP, SRCAP-AS1, SRCIN1, SRD5A1, SRD5A3, SRD5A3-AS1, SREBF1, SREBF2,
SREK1, SREK1IP1, SRF, SRFBP1, SRGAP1, SRGAP2, SRGAP2C, SRGAP3, SRGN, SRI, SRM, SRP14, SRP14-DT, SRP14P2, SRP19, SRP54, SRP68, SRP72, SRP72P2, SRP9, SRPK1, SRPK2, SRPRA, SRPRB, SRR,
SRRD, SRRM1, SRRM2, SRRM2-AS1, SRRM3, SRRM5, SRRT, SRSF1, SRSF10, SRSF11, SRSF2, SRSF3, SRSF4, SRSF5, SRSF6, SRSF7, SRSF8, SRSF9, SS18, SS18L1, SS18L2, SSB, SSBP1, SSBP2, SSBP3,
SSBP4, SSC5D, SSH1, SSH2, SSH3, SSNA1, SSPN, SSPN-AS1, SSR1, SSR2, SSR3, SSR4, SSR4P1, SSRP1, SSTR2, SSU72, SSU72-AS1, SSUH2, SSX2IP, SSX3, ST13, ST18, ST20, ST20-MTHFS, ST3GAL1,
ST3GAL2, ST3GAL3, ST3GAL4, ST3GAL5, ST3GAL6, ST6GAL1, ST6GALNAC2, ST6GALNAC3, ST6GALNAC4, ST6GALNAC6, ST6GALNAC6-1, ST7-AS1, ST7-OT4, ST7L, ST8SIA1, ST8SIA4, ST8SIA5, ST8SIA5-DT, ST8SIA6-AS1, STAG1, STAG1-DT, STAG2, STAG3, STAG3L4, STAG3L5P,
STAM, STAM-DT, STAM2, STAMBP, STAMBPL1, STAP1, STAP2, STAR, STARD10, STARD3, STARD3NL, STARD4, STARD6, STARD7, STARD9, STAT1, STAT2, STAT3, STAT4, STAT4-AS1, STAT5A, STAT5B, STAT6, STAU1, STAU2,
STC2, STEAP1, STEAP1B-AS1, STEAP3, STEEP1, STIL, STIM1, STIM2, STIM2-AS1, STIMATE, STIMATE-MUSTN1, STING1, STIP1, STK10, STK11, STK11IP, STK16, STK17A, STK17B, STK24, STK25, STK26, STK3, STK32B, STK32C,
STK33, STK35, STK36, STK38, STK38L, STK4, STK4-DT, STK40, STKLD1, STMN1, STMN3, STMP1, STN1, STOM, STOML1, STOML2, STON1, STOX1, STOX2, STPG1, STPG2, STRA6, STRADA, STRADB, STRAP,
STRBP, STRIP1, STRIP2, STRN, STRN3, STRN4, STS, STT3A, STT3A-AS1, STT3B, STUB1, STX10, STX11, STX16, STX16-NPEPL1, STX17, STX18, STX18-AS1, STX1A, STX1B, STX3, STX4, STX5, STX5-DT, STX6,
STX7, STX8, STXBP1, STXBP2, STXBP3, STXBP4, STXBP5, STXBP5L, STYK1, STYX, STYXL1, SUB1, SUCLA2, SUCLA2-AS1, SUCLG1, SUCLG2, SUCLG2-DT, SUCO, SUDS3, SUFU, SUGCT, SUGP1, SUGT1, SUGT1-DT, SUGT1P1,
SUGT1P3, SUGT1P4-STRA6LP, SUGT1P4-STRA6LP-CCDC180, SULT1A1, SULT2B1, SULT6B1, SUMF2, SUMO2, SUMO3, SUMO4, SUN1, SUN2, SUPT16H, SUPT20H, SUPT3H, SUPT4H1, SUPT5H, SUPT6H, SUPT7L, SUPV3L1, SURF1, SURF2, SURF4, SUSD1, SUSD3,
SUSD4, SUSD6, SUV39H1, SUV39H2, SUZ12, SV2B, SVBP, SVIL, SVIL-AS1, SVIP, SVOP, SWAP70, SWI5, SWT1, SYAP1, SYBU, SYCE1L, SYCE2, SYCE3, SYCP2, SYCP2L, SYDE2, SYF2, SYK, SYMPK,
SYN1, SYN3, SYNCRIP, SYNDIG1, SYNDIG1L, SYNE1, SYNE2, SYNE3, SYNE3-AS1, SYNE4, SYNGAP1, SYNGR1, SYNGR2, SYNGR3, SYNJ1, SYNJ2, SYNM, SYNPO, SYNPO2L, SYNRG, SYP, SYP-AS1, SYPL1, SYS1, SYS1-DBNDD2,
SYT1, SYT14, SYT16, SYT17, SYT5, SYT7, SYT9-AS1, SYTL1, SYTL3, SYVN1, SZRD1, SZT2, TAAR3P, TAB1, TAB2, TAB3, TACC1, TACC2, TACC3, TACO1, TACR1, TACR2, TACSTD2, TADA1, TADA2A,
TADA2B, TADA3, TAF1, TAF10, TAF11, TAF12, TAF13, TAF15, TAF1A, TAF1A-AS1, TAF1B, TAF1C, TAF1D, TAF2, TAF3, TAF4, TAF4B, TAF5, TAF5L, TAF6, TAF6L, TAF7, TAF8, TAF9, TAF9B,
TAFA2, TAFA5, TAFAZZIN, TAGAP, TAGAP-AS1, TAGLN2, TALDO1, TAMALIN, TAMM41, TANGO2, TANGO6, TANK, TAOK1, TAOK2, TAOK3, TAP1, TAP2, TAPBP, TAPBPL, TAPT1, TAPT1-AS1, TARBP1, TARBP2, TARDBP, TARS1,
TARS2, TARS3, TAS1R1, TASL, TASOR, TASOR2, TASP1, TAT, TAT-AS1, TATDN1, TATDN2, TATDN3, TAX1BP1, TAX1BP1-AS1, TAX1BP3, TBC1D1, TBC1D10A, TBC1D10B, TBC1D10C, TBC1D12, TBC1D13, TBC1D14, TBC1D15, TBC1D16, TBC1D17,
TBC1D19, TBC1D2, TBC1D20, TBC1D22A, TBC1D22B, TBC1D23, TBC1D24, TBC1D25, TBC1D2B, TBC1D30, TBC1D31, TBC1D32, TBC1D3P7, TBC1D4, TBC1D5, TBC1D8, TBC1D8-AS1, TBC1D8B, TBC1D9, TBC1D9B, TBCA, TBCB, TBCCD1, TBCD, TBCEL,
TBCK, TBILA, TBK1, TBKBP1, TBL1X, TBL1XR1, TBL2, TBL3, TBP, TBPL1, TBPL2, TBR1, TBX1, TBX10, TBX19, TBX20, TBX21, TBX6, TBXA2R, TBXAS1, TBXT, TC2N, TCAF1, TCAIM, TCAM1P,
TCEA1, TCEA2, TCEA3, TCEAL1, TCEAL3, TCEANC, TCEANC2, TCERG1, TCERG1L, TCF12, TCF19, TCF25, TCF3, TCF4, TCF7, TCF7L2, TCFL5, TCHP, TCL1A, TCN2, TCP1, TCP11, TCP11L1, TCP11L2, TCTA,
TCTN1, TCTN2, TCTN3, TDG, TDP1, TDP2, TDRD10, TDRD3, TDRD7, TDRKH, TDRKH-AS1, TEAD1, TEAD2, TEAD3, TEAD4, TEC, TECPR1, TECPR2, TECR, TEDC1, TEDC2-AS1, TEF, TEFM, TEKT1, TEKT4,
TEKT5, TELO2, Telomerase-vert, TEMN3-AS1, TEN1, TEN1-CDK3, TENM3, TENM4, TENT2, TENT4A, TENT4B, TENT5A, TENT5C, TENT5C-DT, TEP1, TEPSIN, TERB1, TERC, TERF1, TERF2, TES, TESC, TESK1, TESK2, TESMIN,
TESPA1, TET1, TET2, TET3, TEX10, TEX14, TEX14BP, TEX19, TEX2, TEX22, TEX261, TEX264, TEX30, TEX38, TEX46, TEX48, TEX9, TFAM, TFAP2A, TFAP2C, TFAP2E-AS1, TFAP4, TFB1M, TFB2M, TFCP2,
TFCP2L1, TFDP1, TFDP2, TFE3, TFEB, TFF1, TFF3, TFG, TFIP11, TFIP11-DT, TFPI2, TFPT, TFR2, TFRC, TG, TGDS, TGFA, TGFB1, TGFB1I1, TGFB2, TGFB3, TGFBR1, TGFBR2, TGFBR3, TGIF1,
TGIF2, TGIF2-RAB5IF, TGM2, TGM5, TGOLN2, TGS1, TH2LCRR, THADA, THAP1, THAP11, THAP12, THAP2, THAP3, THAP4, THAP5, THAP6, THAP7, THAP7-AS1, THAP8, THAP9, THAP9-AS1, THBS1, THBS3, THBS3-AS1, THBS4,
THBS4-AS1, THEM4, THEM6, THEMIS2, THG1L, THNSL1, THNSL2, THOC1, THOC2, THOC3, THOC5, THOC6, THOC7, THOP1, THRA, THRAP3, THSD4, THSD4-AS1, THTPA, THUMPD1, THUMPD2, THUMPD3, THUMPD3-AS1, THY1, THYN1,
TIA1, TIAL1, TIAM1, TIAM1-AS1, TIAM2, TICAM1, TICAM2, TICRR, TIE1, TIFA, TIGAR, TIGD1, TIGD2, TIGD3, TIGD4, TIGD5, TIGD6, TIGD7, TIGIT, TIMCC, TIMELESS, TIMM10, TIMM10B, TIMM13, TIMM17A,
TIMM17B, TIMM21, TIMM22, TIMM23, TIMM23B, TIMM29, TIMM44, TIMM50, TIMM8A, TIMM8B, TIMM9, TIMMDC1, TIMP1, TIMP2, TINAGL1, TINF2, TIPARP, TIPE1, TIPE2, TIPE3, TIPIN, TIPRL, TIRAP, TJAP1, TJP1,
TJP2, TJP3, TK1, TK2, TKFC, TKT, TLCD1, TLCD2, TLCD3A, TLCD3B, TLCD4, TLCD4-RWDD3, TLE1, TLE1-DT, TLE2, TLE3, TLE4, TLE5, TLE6, TLK1, TLK2, TLL2, TLN1, TLN2, TLNRD1,
TLR1, TLR10, TLR3, TLR4, TLR5, TLR6, TLR7, TLR9, TLX1, TM2D1, TM2D2, TM2D3, TM4SF19-AS1, TM6SF1, TM7SF2, TM7SF3, TM9SF1, TM9SF2, TM9SF3, TM9SF4, TMA16, TMA7, TMA7B, TMBIM1, TMBIM4,
TMBIM6, TMC1, TMC4, TMC5, TMC6, TMC8, TMCC1, TMCC1-DT, TMCC2, TMCC3, TMCO1, TMCO4, TMCO6, TMED1, TMED2, TMED3, TMED4, TMED5, TMED7, TMED7-TICAM2, TMED8, TMED9, TMEFF1, TMEM100, TMEM101,
TMEM102, TMEM105, TMEM106A, TMEM106B, TMEM106C, TMEM107, TMEM108, TMEM109-DT, TMEM11, TMEM115, TMEM116, TMEM117, TMEM120A, TMEM120B, TMEM121, TMEM123, TMEM123-DT, TMEM125, TMEM126A, TMEM126B, TMEM127, TMEM128, TMEM129, TMEM130, TMEM131,
TMEM131L, TMEM132A, TMEM132C, TMEM132D, TMEM134, TMEM135, TMEM138, TMEM140, TMEM141, TMEM145, TMEM147, TMEM147-AS1, TMEM14A, TMEM14B, TMEM14B-DT, TMEM14C, TMEM150A, TMEM154, TMEM156, TMEM160, TMEM161A, TMEM161B, TMEM161B-DT, TMEM165, TMEM167A,
TMEM167B, TMEM167B-DT, TMEM168, TMEM17, TMEM170A, TMEM170B, TMEM175, TMEM177, TMEM179, TMEM179B, TMEM18, TMEM18-DT, TMEM181, TMEM182, TMEM183A, TMEM184B, TMEM184C, TMEM185A, TMEM185B, TMEM186, TMEM187, TMEM191A, TMEM191B, TMEM192, TMEM198,
TMEM198B, TMEM201, TMEM203, TMEM204, TMEM205, TMEM208, TMEM209, TMEM210, TMEM214, TMEM216, TMEM217, TMEM218, TMEM219, TMEM220, TMEM220-AS1, TMEM222, TMEM223, TMEM229B, TMEM230, TMEM231, TMEM232, TMEM234, TMEM235, TMEM237, TMEM242,
TMEM243, TMEM245, TMEM248, TMEM25, TMEM250, TMEM254, TMEM255B, TMEM256, TMEM258, TMEM259, TMEM260, TMEM263, TMEM266, TMEM266-AS1, TMEM267, TMEM268, TMEM273, TMEM274P, TMEM277P, TMEM278, TMEM30A-DT, TMEM33, TMEM37, TMEM38A, TMEM38B,
TMEM39A, TMEM39B, TMEM41A, TMEM41B, TMEM42, TMEM43, TMEM44, TMEM45A, TMEM50A, TMEM50B, TMEM51, TMEM52, TMEM52B, TMEM53, TMEM54, TMEM59, TMEM60, TMEM62, TMEM63A, TMEM63B, TMEM63C, TMEM64, TMEM65, TMEM67, TMEM68,
TMEM69, TMEM70, TMEM71, TMEM72-AS1, TMEM74, TMEM79, TMEM80, TMEM82, TMEM86A, TMEM87A, TMEM87B, TMEM8B, TMEM9, TMEM91, TMEM92-AS1, TMEM94, TMEM97, TMEM9B, TMF1, TMIGD3, TMLHE, TMOD1, TMOD2, TMOD4, TMPO,
TMPO-AS1, TMPOP2, TMPPE, TMPRSS15, TMPRSS3, TMPRSS4, TMPRSS6, TMSB10, TMSB15B, TMSB4X, TMSB4XP4, TMT1A, TMTC1, TMTC2, TMTC3, TMTC4, TMUB1, TMUB2, TMX1, TMX2, TMX2-CTNND1, TMX3, TMX4, TNC, TNF,
TNFAIP1, TNFAIP2, TNFAIP3, TNFAIP8, TNFRSF10A, TNFRSF10A-DT, TNFRSF10B, TNFRSF10B-AS1, TNFRSF10C, TNFRSF10D, TNFRSF11A, TNFRSF11B, TNFRSF12A, TNFRSF13C, TNFRSF14, TNFRSF17, TNFRSF19, TNFRSF1B, TNFRSF21, TNFRSF8, TNFRSF9, TNFSF10, TNFSF11, TNFSF12, TNFSF12-TNFSF13,
TNFSF13, TNFSF13B, TNFSF14, TNFSF15, TNFSF4, TNFSF8, TNFSF9, TNIK, TNIP1, TNIP2, TNK1, TNK2, TNKS, TNKS2, TNKS2-DT, TNNC2, TNNI1, TNNI2, TNNI3K, TNNT1, TNNT2, TNNT3, TNPO1, TNPO2, TNPO3,
TNRC18, TNRC6A, TNRC6B, TNRC6C, TNRC6C-AS1, TNS1, TNS2, TNS2-AS1, TNS3, TNS4, TOB1, TOB1-AS1, TOB2, TOE1, TOGARAM1, TOLLIP, TOLLIP-DT, TOM1, TOM1L1, TOM1L2, TOMM20, TOMM20L, TOMM22, TOMM34, TOMM40,
TOMM40L, TOMM5, TOMM6, TOMM7, TONSL, TOP1MT, TOP2A, TOP2B, TOP3A, TOP3B, TOP6BL, TOPBP1, TOPORS, TOR1A, TOR1AIP1, TOR1AIP2, TOR1B, TOR2A, TOR3A, TOR4A, TOX, TOX-DT, TOX2, TOX4, TP53,
TP53BP1, TP53BP2, TP53I11, TP53I13, TP53I3, TP53INP1, TP53INP2, TP53RK, TP53TG1, TP53TG5, TPBG, TPCN1, TPCN2, TPD52, TPD52L1, TPD52L2, TPGS1, TPGS2, TPH2, TPI1, TPI1P2, TPK1, TPM1, TPM2, TPM3,
TPM3P9, TPM4, TPMT, TPP1, TPP2, TPR, TPRA1, TPRG1, TPRG1L, TPRKB, TPRN, TPST1, TPST2, TPT1, TPTE2-AS1, TPX2, TRA2A, TRA2B, TRABD, TRABD-AS1, TRABD2B, TRADD, TRAF1, TRAF2, TRAF3,
TRAF3IP2, TRAF3IP2-AS1, TRAF3IP3, TRAF4, TRAF5, TRAF6, TRAF7, TRAFD1, TRAIP, TRAJ11, TRAJ12, TRAJ26, TRAJ35, TRAJ37, TRAJ38, TRAJ44, TRAJ47, TRAJ48, TRAJ49, TRAJ5, TRAJ50, TRAJ57, TRAJ7, TRAK1, TRAK2,
TRAM1, TRAM2, TRAM2-AS1, TRAP1, TRAPPC1, TRAPPC10, TRAPPC11, TRAPPC12, TRAPPC13, TRAPPC14, TRAPPC2, TRAPPC2B, TRAPPC2L, TRAPPC3, TRAPPC4, TRAPPC5, TRAPPC6A, TRAPPC6B, TRAPPC8, TRAPPC9, TRAV13-1, TRAV13-2, TRAV14DV4, TRAV35, TRAV36DV7,
TRAV8-6, TRBJ2-4, TRBJ2-5, TRBJ2-6, TRBJ2-7, TRBV19, TRBV20OR9-2, TRBV6-1, TRCR1, TRD-AS1, TRDD3, TRDMT1, TRDV2, TRERF1, TREX1, TREX2, TRGV1, TRGV7, TRGVB, TRIAP1, TRIB1, TRIB2, TRIB3, TRIM11, TRIM13,
TRIM14, TRIM16, TRIM21, TRIM22, TRIM23, TRIM24, TRIM25, TRIM26, TRIM27, TRIM28, TRIM3, TRIM32, TRIM33, TRIM34, TRIM35, TRIM36, TRIM37, TRIM38, TRIM39, TRIM4, TRIM40, TRIM41, TRIM44, TRIM45, TRIM46,
TRIM47, TRIM51G, TRIM52, TRIM55, TRIM56, TRIM59, TRIM59-IFT80, TRIM6, TRIM6-TRIM34, TRIM61, TRIM62, TRIM65, TRIM67, TRIM69, TRIM7, TRIM8, TRIM9, TRIO, TRIOBP, TRIP10, TRIP11, TRIP12, TRIP13, TRIP4, TRIR,
TRIT1, TRMO, TRMT1, TRMT10A, TRMT10B, TRMT10C, TRMT11, TRMT112, TRMT13, TRMT1L, TRMT2A, TRMT44, TRMT5, TRMT6, TRMT61A, TRMT61B, TRMU, TRNAU1AP, TRNP1, TRNT1, TROAP, TRPA1, TRPC1, TRPC4AP, TRPC6,
TRPC6P5, TRPM1, TRPM2, TRPM4, TRPM7, TRPT1, TRPV2, TRPV3, TRUB1, TRUB2, TSACC, TSC1, TSC2, TSC22D1, TSC22D1-AS1, TSC22D2, TSC22D3, TSC22D4, TSEN15, TSEN2, TSEN34, TSEN54, TSFM, TSG101, TSGA10,
TSHR, TSHZ2, TSHZ3, TSKU, TSKU-AS1, TSLIG1, TSLIG2, TSLIG3B, TSLIG3C, TSLP, TSN, TSNARE1, TSNAX, TSNAX-DISC1, TSNAX-DT, TSNAXIP1, TSPAN10, TSPAN12, TSPAN14, TSPAN17, TSPAN18, TSPAN19, TSPAN3, TSPAN31, TSPAN32,
TSPAN33, TSPAN4, TSPAN8, TSPAN9, TSPEAR-AS1, TSPOAP1, TSPOAP1-AS1, TSPY26P, TSPYL1, TSPYL2, TSPYL4, TSPYL5, TSR1, TSR2, TSR3, TSSC4, TSSK3, TSSK6, TST, TSTD1, TSTD2, TSTD3, TTBK1, TTBK2, TTC1,
TTC12, TTC12-DT, TTC13, TTC14, TTC14-DT, TTC16, TTC17, TTC19, TTC21A, TTC21B, TTC22, TTC23, TTC23L, TTC23L-AS1, TTC24, TTC27, TTC28, TTC28-AS1, TTC29, TTC3, TTC31, TTC32, TTC33, TTC36-AS1, TTC38,
TTC39A, TTC39B, TTC39C, TTC39C-AS1, TTC4, TTC41P, TTC5, TTC7A, TTC7B, TTC8, TTC9, TTC9-DT, TTC9B, TTC9C, TTF1, TTF2, TTI1, TTI2, TTK, TTL, TTLL1, TTLL10, TTLL10-AS1, TTLL11, TTLL12,
TTLL13, TTLL3, TTLL4, TTLL5, TTLL6, TTLL9, TTPAL, TTYH1, TTYH2, TTYH3, TUB, TUBA1A, TUBA1B, TUBA1C, TUBA3FP, TUBA4A, TUBA4B, TUBA8, TUBAP14, TUBB, TUBB2A, TUBB2B, TUBB4A, TUBB4B, TUBB4BP5,
TUBB8, TUBB8P1, TUBD1, TUBE1, TUBG1, TUBG2, TUBGCP2, TUBGCP3, TUBGCP4, TUBGCP5, TUBGCP6, TUFM, TUFT1, TUG1, TULP3, TULP4, TUSC2, TUT1, TUT4, TUT7, TVP23A, TVP23B, TWF1, TWF2, TWF2-DT,
TWNK, TWSG1, TWSG1-DT, TXLNA, TXLNB, TXLNG, TXN, TXN2, TXNDC11, TXNDC12, TXNDC15, TXNDC16, TXNDC17, TXNDC5, TXNDC9, TXNIP, TXNL1, TXNL4A, TXNL4B, TXNRD1, TXNRD2, TYK2, TYMP, TYMS, TYSND1,
TYW1, TYW1B, TYW3, TYW5, TZMP1, U2AF1L4, U2AF2, U2SURP, U2SURP-AS1, U47924.2, U62631.1, U7, UACA, UAP1, UAP1L1, UBA1, UBA2, UBA3, UBA5, UBA52, UBA6, UBA6-DT, UBAC1, UBAC2, UBAC2-AS1,
UBALD1, UBALD2, UBAP1, UBAP2, UBAP2L, UBB, UBC, UBE2A, UBE2B, UBE2C, UBE2D1, UBE2D2, UBE2D3, UBE2D4, UBE2E1, UBE2E2, UBE2E2-DT, UBE2E3, UBE2F, UBE2F-SCLY, UBE2G1, UBE2G2, UBE2H, UBE2I, UBE2J1,
UBE2J2, UBE2K, UBE2L3, UBE2L5, UBE2L6, UBE2M, UBE2N, UBE2O, UBE2Q1, UBE2Q2, UBE2Q2P1, UBE2R2, UBE2S, UBE2T, UBE2V1, UBE2V1P4, UBE2V2, UBE2W, UBE2Z, UBE3A, UBE3B, UBE3C, UBE3D, UBE4A, UBE4B,
UBFD1, UBIAD1, UBL3, UBL4A, UBL5, UBL5P4, UBL7, UBL7-DT, UBLCP1, UBN1, UBN2, UBOX5, UBP1, UBQLN1, UBQLN1-AS1, UBQLN2, UBQLN4, UBR1, UBR2, UBR3, UBR4, UBR5, UBR7, UBTD1, UBTD2,
UBTF, UBXN1, UBXN10, UBXN11, UBXN2A, UBXN2B, UBXN4, UBXN6, UBXN7, UBXN7-AS1, UBXN8, UCHL1, UCHL1-DT, UCHL3, UCHL5, UCK1, UCKL1, UCN2, UCP2, UCP3, UEVLD, UFC1, UFD1, UFD1-AS1, UFL1,
UFM1, UFSP1, UFSP2, UGCG, UGDH, UGDH-AS1, UGGT1, UGGT2, UGP2, UGT2B7, UGT8, UHRF1, UHRF2, UIMC1, ULBP1, ULBP2, ULBP3, ULK1, ULK2, ULK3, ULK4, UMAD1, UMODL1, UMPS, UNC119,
UNC119B, UNC13A, UNC13B, UNC13D, UNC45A, UNC50, UNC5A, UNC5C, UNC79, UNC80, UNC93B1, UNC93B5, UNC93B6, UNG, UNK, UNKL, UNKL-AS1, UPB1, UPF1, UPF2, UPF3A, UPF3B, UPK2, UPK3A, UPP1,
UPP2, UPRT, UQCC1, UQCC2, UQCC3, UQCC4, UQCC5, UQCC6, UQCR10, UQCR11, UQCRB, UQCRB-AS1, UQCRC1, UQCRC2, UQCRFS1-DT, UQCRH, UQCRQ, URB1, URB2, URGCP, URGCP-MRPS24, URI1, URM1, UROD, UROS,
USB1, USE1, USF1, USF2, USH1G, USHBP1, USO1, USP1, USP10, USP12, USP13, USP14, USP15, USP16, USP18, USP19, USP2, USP2-AS1, USP20, USP21, USP22, USP24, USP25, USP27X, USP27X-DT,
USP28, USP3, USP3-AS1, USP30, USP31, USP32, USP33, USP34, USP34-DT, USP35, USP36, USP37, USP38, USP38-DT, USP39, USP4, USP40, USP42, USP43, USP44, USP45, USP46, USP46-DT, USP47, USP48,
USP49, USP5, USP53, USP54, USP6NL, USP7, USP7-AS1, USP8, USP9X, USPL1, UST, UTP11, UTP15, UTP18, UTP20, UTP23, UTP25, UTP3, UTP4, UTP6, UTRN, UTS2B, UVRAG, UVSSA, UXS1,
UXT, UXT-AS1, VAC14, VAMP1, VAMP2, VAMP3, VAMP4, VAMP5, VAMP7, VAMP8, VANGL1, VANGL2, VAPA, VAPB, VARS1, VARS2, VASH1, VASH2, VASP, VAT1, VAT1L, Vault-3, VAV1, VAV2, VAV3,
VAV3-AS1, VAX2, VBP1, VCAM1, VCF1, VCF2, VCL, VCP, VCPIP1, VCPKMT, VDAC1, VDAC2, VDAC3, VDR, VEGFA, VEPH1, VEZF1, VEZT, VGF, VGLL2, VGLL4, VHL, VIL1, VILL, VIM,
VIM-AS1, VIPAS39, VIPR1, VIRMA, VIRMA-DT, VKORC1, VKORC1L1, VLDLR, VLDLR-AS1, VMA12, VMA21, VMA22, VMAC, VMP1, VN1R38P, VNN2, VOPP1, VPREB1, VPREB3, VPS11, VPS13A, VPS13A-AS1, VPS13B, VPS13B-DT, VPS13C,
VPS13D, VPS16, VPS18, VPS25, VPS26A, VPS26B, VPS26C, VPS28, VPS29, VPS33A, VPS33B, VPS33B-DT, VPS35L, VPS36, VPS37A, VPS37B, VPS37C, VPS37D, VPS39, VPS41, VPS45, VPS4A, VPS4B, VPS50, VPS51,
VPS52, VPS53, VPS54, VPS72, VPS8, VPS9D1, VPS9D1-AS1, VRK1, VRK2, VRK3, VRTN, VSIG10, VSIG10L, VSIR, VSNL1, VSTM2L, VTA1, VTI1A, VTI1B, VTN, VTRNA1-1, VTRNA1-2, VTRNA1-3, VTRNA2-1, VTRNA2-2P,
VWA1, VWA3B, VWA5A, VWA7, VWA8, VWA8-AS1, WAC, WAPL, WAPL-DT, WARS1, WARS2, WAS, WASF1, WASF2, WASHC2A, WASHC2C, WASHC2FP, WASHC3, WASHC4, WASHC5, WASL, WASL-DT, WBP1, WBP11, WBP11P1,
WBP2, WBP4, WDCP, WDFY1, WDFY2, WDFY3-AS2, WDFY4, WDHD1, WDPCP, WDR1, WDR11, WDR11-DT, WDR12, WDR13, WDR18, WDR19, WDR20, WDR24, WDR25, WDR26, WDR27, WDR3, WDR31, WDR33, WDR35,
WDR35-DT, WDR36, WDR37, WDR38, WDR4, WDR41, WDR43, WDR44, WDR45, WDR45B, WDR47, WDR48, WDR5, WDR53, WDR54, WDR55, WDR59, WDR5B, WDR5B-DT, WDR6, WDR62, WDR7, WDR70, WDR73, WDR74,
WDR75, WDR76, WDR77, WDR81, WDR82, WDR83, WDR83OS, WDR86, WDR86-AS1, WDR87, WDR89, WDR90, WDR91, WDR93, WDR97, WDSUB1, WDTC1, WEE1, WEE2-AS1, WEE2P1, WFDC2, WFDC3, WFDC5, WFDC9, WFS1,
WHR1, WHRN, WHSC1L2P, WIF1, WIPF1, WIPF2, WIPI1, WIPI2, WIZ, WNK1, WNK2, WNK3, WNT1, WNT10A, WNT11, WNT2, WNT2B, WNT4, WNT5A-AS1, WNT5B, WNT6, WNT7B, WRAP53, WRAP73, WRN,
WRNIP1, WSB1, WSB2, WSCD1, WSCD2, WTAP, WWC1, WWC3, WWOX, WWP1, WWP1-AS1, WWP2, WWTR1, WWTR1-AS1, XAB2, XBP1, XIAP, XIRP1, XIST, XK, XKR4-AS1, XKR6, XKR8, XKR9, XKRX,
XNDC1N, XPA, XPC, XPNPEP1, XPNPEP3, XPO1, XPO4, XPO5, XPO6, XPO7, XPOT, XPOTP1, XPR1, XRCC1, XRCC2, XRCC3, XRCC4, XRCC5, XRCC6, XRN1, XRN2, XRRA1, XTBD1, XXYLT1, XXYLT1-AS1,
XXYLT1-AS2, XYLB, XYLT1, XYLT2, YAE1, YAE1-DT, YAF2, YAP1, YAP1-DT, YARS1, YBEY, YBX1, YBX1P4, YBX2, YBX3, YDJC, YEATS2, YES1, YIF1A, YIF1B, YIPF1, YIPF2, YIPF3, YIPF4, YIPF5,
YIPF6, YIPF7, YJU2, YJU2B, YKT6, YLPM1, YME1L1, YOD1, YPEL1, YPEL2, YPEL3, YPEL3-DT, YPEL5, YPEL5P4, YRDC, YTHDC1, YTHDC2, YTHDF1, YTHDF2, YTHDF3, YWHAE, YWHAG, YWHAH, YWHAQ, YWHAQP5,
YWHAZ, YY1, YY1AP1, Y_RNA, Z82244.2, Z83851.2, Z93241.1, Z93930.2, Z93930.3, Z94721.1, Z95114.4, Z97198.1, Z97653.1, Z98752.4, Z99572.1, Z99774.1, ZACN, ZAR1L, ZBBX, ZBED1, ZBED11, ZBED3, ZBED3-AS1, ZBED4, ZBED5,
ZBED5-AS1, ZBED6, ZBED8, ZBED8L, ZBP1, ZBTB1, ZBTB10, ZBTB11, ZBTB11-AS1, ZBTB12, ZBTB14, ZBTB17, ZBTB18, ZBTB20, ZBTB20-AS5, ZBTB21, ZBTB22, ZBTB24, ZBTB25, ZBTB26, ZBTB3, ZBTB33, ZBTB34, ZBTB35, ZBTB37,
ZBTB38, ZBTB39, ZBTB4, ZBTB40, ZBTB41, ZBTB42, ZBTB43, ZBTB44, ZBTB44-DT, ZBTB45, ZBTB47, ZBTB48, ZBTB49, ZBTB5, ZBTB7A, ZBTB7B, ZBTB8A, ZBTB9, ZC2HC1A, ZC2HC1C, ZC3H10, ZC3H11A, ZC3H12A, ZC3H12C, ZC3H12D,
ZC3H13, ZC3H14, ZC3H15, ZC3H18, ZC3H3, ZC3H4, ZC3H6, ZC3H7A, ZC3H7B, ZC3H8, ZC3HAV1, ZC3HAV1L, ZC3HC1, ZC4H2, ZCCHC10, ZCCHC12, ZCCHC14, ZCCHC18, ZCCHC2, ZCCHC24, ZCCHC4, ZCCHC7, ZCCHC8, ZCCHC9, ZCRB1,
ZCWPW1, ZCWPW2, ZDHHC1, ZDHHC12, ZDHHC15, ZDHHC16, ZDHHC17, ZDHHC18, ZDHHC1P1, ZDHHC2, ZDHHC20, ZDHHC20P1, ZDHHC21, ZDHHC23, ZDHHC24, ZDHHC3, ZDHHC4, ZDHHC5, ZDHHC6, ZDHHC7, ZDHHC8, ZDHHC8BP, ZDHHC9, ZEB1, ZEB1-AS1,
ZEB2, ZEB2-AS1, ZER1, ZFAND1, ZFAND2A, ZFAND2A-DT, ZFAND2B, ZFAND3, ZFAND3-DT, ZFAND4, ZFAND5, ZFAND6, ZFAS1, ZFAT, ZFC3H1, ZFHX2, ZFHX3-AS1, ZFP1, ZFP14, ZFP2, ZFP3-DT, ZFP30, ZFP36, ZFP36L1, ZFP36L2,
ZFP37, ZFP62, ZFP64, ZFP69, ZFP69B, ZFP82, ZFP90, ZFP91, ZFPL1, ZFPM1, ZFR, ZFR2, ZFTA, ZFTRAF1, ZFX, ZFX-AS1, ZFYVE1, ZFYVE16, ZFYVE19, ZFYVE21, ZFYVE26, ZFYVE27, ZFYVE28, ZFYVE9, ZGLP1,
ZGPAT, ZGRF1, ZHX1, ZHX1-C8orf76, ZHX2, ZHX3, ZIC4, ZIK1, ZIM2-AS1, ZKSCAN1, ZKSCAN2, ZKSCAN2-DT, ZKSCAN3, ZKSCAN4, ZKSCAN5, ZKSCAN7, ZKSCAN8, ZMAT1, ZMAT2, ZMAT3, ZMIZ1, ZMIZ1-AS1, ZMIZ2, ZMPSTE24, ZMYM1,
ZMYM2, ZMYM3, ZMYM4, ZMYM5, ZMYM6, ZMYND11, ZMYND12, ZMYND15, ZMYND19, ZMYND8, ZNF10, ZNF100, ZNF101, ZNF106, ZNF107, ZNF114, ZNF12, ZNF121, ZNF132, ZNF133, ZNF134, ZNF136, ZNF138, ZNF14, ZNF140,
ZNF141, ZNF142, ZNF143, ZNF143-AS1, ZNF146, ZNF148, ZNF155, ZNF16, ZNF160, ZNF165, ZNF169, ZNF17, ZNF174, ZNF175, ZNF18, ZNF180, ZNF181, ZNF182, ZNF184, ZNF185, ZNF189, ZNF19, ZNF195, ZNF2, ZNF20,
ZNF200, ZNF202, ZNF205, ZNF211, ZNF212, ZNF213, ZNF213-AS1, ZNF217, ZNF219, ZNF22-AS1, ZNF221, ZNF222, ZNF223, ZNF224, ZNF225, ZNF225-AS1, ZNF226, ZNF227, ZNF23, ZNF230, ZNF230-DT, ZNF232, ZNF232-AS1, ZNF233, ZNF234,
ZNF235, ZNF236, ZNF236-DT, ZNF239, ZNF24, ZNF248, ZNF25, ZNF25-DT, ZNF250, ZNF251, ZNF252P, ZNF252P-AS1, ZNF253, ZNF254, ZNF256, ZNF26, ZNF260, ZNF263, ZNF264, ZNF266, ZNF267, ZNF268, ZNF271P, ZNF273, ZNF274,
ZNF276, ZNF277, ZNF28, ZNF280B, ZNF280C, ZNF280D, ZNF282, ZNF284, ZNF285, ZNF286A, ZNF286B, ZNF287, ZNF292, ZNF295-AS1, ZNF296, ZNF3, ZNF30, ZNF302, ZNF304, ZNF316, ZNF318, ZNF319, ZNF32, ZNF320, ZNF321P,
ZNF324B, ZNF326, ZNF329, ZNF331, ZNF333, ZNF335, ZNF337, ZNF337-AS1, ZNF33A, ZNF33B, ZNF34, ZNF341, ZNF341-AS1, ZNF343, ZNF346, ZNF347, ZNF35, ZNF350, ZNF350-AS1, ZNF354A, ZNF354B, ZNF358, ZNF365, ZNF366, ZNF367,
ZNF37A, ZNF37BP, ZNF382, ZNF383, ZNF384, ZNF385A, ZNF385B, ZNF385C, ZNF385D, ZNF391, ZNF394, ZNF395, ZNF396, ZNF397, ZNF398, ZNF407, ZNF407-AS1, ZNF408, ZNF41, ZNF410, ZNF414, ZNF416, ZNF417, ZNF419, ZNF420,
ZNF423, ZNF425, ZNF426, ZNF426-DT, ZNF428, ZNF429, ZNF43, ZNF430, ZNF431, ZNF432, ZNF433-AS1, ZNF436, ZNF436-AS1, ZNF438, ZNF439, ZNF44, ZNF440, ZNF441, ZNF442, ZNF443, ZNF444, ZNF445, ZNF446, ZNF449, ZNF45,
ZNF451, ZNF460, ZNF460-AS1, ZNF461, ZNF468, ZNF470, ZNF470-DT, ZNF473, ZNF473CR, ZNF48, ZNF480, ZNF483, ZNF487, ZNF488, ZNF490, ZNF491, ZNF493, ZNF496, ZNF497, ZNF500, ZNF501, ZNF506, ZNF507, ZNF510, ZNF511,
ZNF511-PRAP1, ZNF512, ZNF512B, ZNF513, ZNF514, ZNF516, ZNF516-AS1, ZNF516-DT, ZNF517, ZNF518A, ZNF519, ZNF521, ZNF524, ZNF525, ZNF526, ZNF527, ZNF528, ZNF528-AS1, ZNF529, ZNF529-AS1, ZNF530, ZNF532, ZNF536, ZNF540, ZNF542P,
ZNF543, ZNF544, ZNF546, ZNF547, ZNF548, ZNF549, ZNF550, ZNF551, ZNF554, ZNF555, ZNF557, ZNF558, ZNF561, ZNF561-AS1, ZNF562, ZNF563, ZNF564, ZNF565, ZNF566, ZNF566-AS1, ZNF567, ZNF568, ZNF569, ZNF56P, ZNF57,
ZNF570, ZNF571, ZNF571-AS1, ZNF572, ZNF573, ZNF574, ZNF575, ZNF576, ZNF577, ZNF579, ZNF580, ZNF581, ZNF582, ZNF582-DT, ZNF583, ZNF584, ZNF585A, ZNF585B, ZNF586, ZNF587, ZNF587B, ZNF589, ZNF592, ZNF593, ZNF594,
ZNF594-DT, ZNF596, ZNF597, ZNF598, ZNF599, ZNF600, ZNF605, ZNF606, ZNF606-AS1, ZNF607, ZNF608, ZNF609, ZNF610, ZNF611, ZNF613, ZNF614, ZNF615, ZNF616, ZNF620, ZNF621, ZNF622, ZNF623, ZNF624, ZNF626, ZNF627,
ZNF628, ZNF629, ZNF630, ZNF638, ZNF639, ZNF641, ZNF644, ZNF646, ZNF649-AS1, ZNF652, ZNF652-AS1, ZNF653, ZNF654, ZNF655, ZNF66, ZNF660, ZNF664, ZNF668, ZNF670, ZNF670-ZNF695, ZNF671, ZNF672, ZNF674, ZNF674-AS1, ZNF675,
ZNF677, ZNF680, ZNF684, ZNF687, ZNF687-AS1, ZNF688, ZNF689, ZNF691, ZNF691-DT, ZNF692, ZNF692-DT, ZNF695, ZNF696, ZNF697, ZNF7, ZNF70, ZNF700, ZNF701, ZNF703, ZNF704, ZNF705A, ZNF706, ZNF708, ZNF709, ZNF71,
ZNF710, ZNF711, ZNF713, ZNF714, ZNF717, ZNF721, ZNF724, ZNF730, ZNF736, ZNF740, ZNF746, ZNF747, ZNF747-DT, ZNF749, ZNF75A, ZNF75D, ZNF76, ZNF761, ZNF763, ZNF764, ZNF765, ZNF766, ZNF767P, ZNF768, ZNF77,
ZNF770, ZNF771, ZNF772, ZNF773, ZNF774, ZNF775, ZNF775-AS1, ZNF776, ZNF778, ZNF778-DT, ZNF780A, ZNF781, ZNF782, ZNF783, ZNF784, ZNF785, ZNF786, ZNF787, ZNF789, ZNF79, ZNF790, ZNF790-AS1, ZNF791, ZNF792, ZNF793,
ZNF793-AS1, ZNF799, ZNF8, ZNF8-DT, ZNF8-ERVK3-1, ZNF800, ZNF804A, ZNF805, ZNF808, ZNF81, ZNF813, ZNF814, ZNF816, ZNF816-ZNF321P, ZNF818P, ZNF821, ZNF823, ZNF827, ZNF829, ZNF83, ZNF830, ZNF831, ZNF833P, ZNF836, ZNF837,
ZNF839, ZNF84, ZNF84-DT, ZNF841, ZNF843, ZNF844, ZNF845, ZNF85, ZNF852, ZNF860, ZNF862, ZNF865, ZNF875, ZNF878, ZNF880, ZNF890P, ZNF891, ZNF892, ZNF91, ZNF92, ZNF93, ZNFX1, ZNG1A, ZNHIT1, ZNHIT2,
ZNHIT3, ZNHIT6, ZNRD2, ZNRF1, ZNRF2, ZNRF3, ZP1, ZP3, ZPBP, ZPBP2, ZPR1, ZRANB2, ZRANB2-DT, ZRANB3, ZSCAN12, ZSCAN16, ZSCAN16-AS1, ZSCAN18, ZSCAN2, ZSCAN20, ZSCAN21, ZSCAN22, ZSCAN23, ZSCAN25, ZSCAN26
